# negative regulation of microtubule nucleation

Organism: Caenorhabditis elegans
Source: Gene Ontology annotations
Aspect: biological process
Evidence codes: IMP mutant phenotype

Any process that stops, prevents or reduces the frequency, rate or extent of microtubule nucleation.

Genes annotated directly (3):
- ndc-80 (Kinetochore protein ndc-80): involved in, IMP (occurs in PVD) PMID:42044343
- atx-2 (Ataxin-2 homolog;Sm domain-containing protein): involved in, IMP PMID:27689799
- klp-7 (Kinesin-like protein): involved in, IMP PMID:27689799

Identifier: GO:1905833
Synonyms: down regulation of microtubule nucleation; down-regulation of microtubule nucleation; downregulation of microtubule nucleation
Parent terms: is a regulation of microtubule nucleation; is a negative regulation of microtubule polymerization
Regulates: negatively regulates microtubule nucleation
